NONHSAG026393
Homo sapiens, miEAA, NPInter mature

microRNAs (19):
- hsa-miR-3118
- hsa-miR-22-3p
- hsa-miR-539-3p
- hsa-miR-185-3p
- hsa-miR-487a-3p
- hsa-miR-134-5p
- hsa-miR-214-5p
- hsa-miR-485-3p
- hsa-miR-365a-3p
- hsa-miR-532-3p
- hsa-miR-202-3p
- hsa-miR-377-3p
- hsa-miR-299-3p
- hsa-miR-342-3p
- hsa-miR-135b-5p
- hsa-miR-147b-3p
- hsa-miR-4644
- hsa-miR-365b-3p
- hsa-miR-4306
